# PMC9983187-40168 2023 1492 MOESM1 ESM.xlsx-Table S9-Supplementary Table9 The Differential Down-Regulated Genes Between LNFC And HNFC In CD14 MON And FCGR3A MON

Organism: Homo sapiens
Source: Enrichr library Rummagene signatures
Set type: gene sets mined from supplementary tables of open-access papers
Resource: https://rummagene.com/

Labelled down (831):
UBR5, MAP3K1, ITGA4, EIF3A, ISG15, USP3, CNOT6, ECE1, CYFIP1, NCOA2, IQGAP1, ARCN1, PRRC2B, KMT2C, MDM2, PPP1CC, CMBL, ACSL4, CEP350, KLHL8, CTR9, FRMD4B, HSPA5, ANXA6, MX1,
CCDC6, OSBPL9, CBX5, PHF20L1, CD52, BANK1, RNF19A, BLTP3B, RIGI, NADK, MATR3, XRN2, GAS7, MED1, INPP5F, CIITA, RAB18, UTP14A, CCDC88A, SPN, USP9X, JMJD1C, GALNT7, CCT3, MT-ND4L,
FGD4, CCDC88C, TBC1D15, SPEN, CSGALNACT2, RIPOR2, GPR183, IL13RA1, CILK1, SF3B1, LIMS1, EIF4B, ATAD2B, MNAT1, PPP4R3B, CDADC1, NUFIP2, STK10, SLC16A3, PRKAR2A, UTRN, CISD2, TRNT1, SAMHD1, U2SURP,
ADAM19, TAGAP, YTHDC1, MAPKAP1, TUT4, TBL1XR1, ARHGAP25, PSG9, BDP1, USP25, ATAD1, PRP4K, DNTTIP2, SFPQ, DHX36, TXNIP, PSG7, KDM1B, TNS3, SLC25A24, SMC5, H1-2, EIF4H, PRMT1, TASOR,
PIK3R1, BCLAF1, ZC3H11A, SNRNP200, ZNFX1, GNG11, NSD3, LAMTOR2, HLTF, AGGF1, GLS, PTEN, KPNB1, ZFAND5, CCDC25, MXI1, XDH, HNRNPAB, PAK2, TMEM87A, UBR2, ELL, FYB1, ARFGEF1, SMC3,
UBQLN1, PSMD12, VPS4B, VPS41, EIF3C, MSL1, THOC2, BTBD8, MYH9, GDI2, HUWE1, BMP2K, MSMO1, CCNL2, HECTD1, MACF1, ECPAS, DENND4A, DCP2, N4BP2L2, GLG1, MSN, MIER1, SYNCRIP, MOB1A,
MILR1, NKTR, TBC1D9, GRB2, FOS, AP3B1, CERT1, DOCK2, STX7, ABI1, ITPR2, IFI27, MT-ND1, RPL21, MT-ND5, ZDHHC20, F5, SDHAF2, CTCF, HNRNPA3, RAB8B, STK17B, TNFAIP8, KMT2E, IFIT2,
AFF1, EPRS1, IL10RA, IGSF6, MYCBP2, EPS15, POLR2B, IL6ST, CWF19L2, FAM107B, AP2M1, CENPC, RALBP1, UHRF2, SLC46A2, AHNAK, IFI30, MYO5A, USP8, SCAF11, KAT6B, ARHGAP18, HNRNPU, ITCH, CHORDC1,
OXR1, DEK, HSP90AB3P, EIF4G1, ROCK1, ZC3H11B, PITPNA, MPP1, UBR1, TPP2, TCF7L2, MLEC, NFKB1, PIK3CB, PDCD4, KDM7A, HNRNPCL2, CBL, PABPC3, TLK2, TAOK3, NRBP1, CDK12, PRKACB, CYLD,
EPSTI1, KIF5B, PPP4R3A, PSMA3, REV3L, LNPEP, STAT2, H2AC8, TRAFD1, USP15, GCC2, RBM39, WAC, SAFB, RYBP, NFE2L1, MICU1, OGA, LYST, EPC2, PILRB, PFKFB3, NARS1, ARHGAP15, SIRPA,
PNP, JARID2, SEC14L1, UTP14C, ME2, MT-ATP6, DMXL1, CRNKL1, PRKD3, CCDC186, RBM45, TMPO, ZFYVE9, HIPK1, PTPRC, SRP54, RIN3, TMSB4X, EXOC6, WBP11, MAP4, NUCLEOLIN, CSNK2A1, GDA, NUP214,
F13A1, DUSP6, MGAT5, MAPRE1, GOLGB1, DDX46, AKAP13, KRAS, EP300, CSNK1G3, DPYSL2, EFR3A, NRDC, TBC1D14, YWHAB, ADAM10, KYNU, LRRK2, SUCO, SLF2, TBC1D1, SEPTIN7, CYRIB, PYGL, OSBPL8,
STK4, REST, MYO9A, MYO9B, CYP51A1, BOD1L1, LBR, YBX1, PPP1R15B, EIF2AK2, PCM1, ARNT, FYTTD1, MTSS1, CTDSPL2, LPCAT2, PNRC1, TNFSF10, SH3KBP1, LRP1, RESF1, TNKS2, CHD1, TMED10, HNRNPK,
IFI44L, CD86, ATP1A1, INPP5D, ARHGAP26, RPS18, HOPX, NFE2L3, GBE1, RAD23B, IFIT1, GNPTAB, RFC1, P4HB, STK38, PTBP3, HSP90AB1, SPTBN1, C3, RPL12, UPF1, ITGB1, BAZ1B, MON2, SLC25A36,
EIF2A, OXSR1, EZR, RO60, WAPL, SP110, TLR8, PTPN12, GRAMD2B, CD47, RNF149, DYNC1H1, PARP1, CDK13, SMC6, MYOF, UBD, LCP1, EIF5B, ATP2B1, PIK3CG, IFI27L2, PNN, PSG3, OPTN,
PPP3CA, RBM43, FMR1, CDC5L, CCT2, DDX42, PSG8, ZNF800, UGGT1, SBNO1, ZBTB11, DIAPH2, RPL13, SETSIP, SETX, SSH2, ASXL2, CASP4, HNRNPC, TAX1BP1, PIK3C2A, LRRC25, STX2, DYNC1LI1, SMG1,
CSNK2A3, CSNK1A1, HCLS1, NIBAN1, ITSN2, ZHX1, PIK3CA, SRRM1, ASRGL1, HMGCR, IQGAP2, PEAK1, ZRANB2, ASH1L, TM9SF3, PIP4K2A, ADAM17, IFNGR1, ARGLU1, IRF2, ADGRE2, USP32, YWHAG, SPAG9, CLIP1,
PRDX2, CHD9, HNRNPCL4, PABPC1, ZFYVE16, CFAP298, TOP1, FNBP1, NBR1, TMEM131, MBNL2, WDR41, MPHOSPH8, ACOX1, ATP11B, FCGR3B, PSIP1, MRPL57, SUDS3, RAP1BL, DDX3X, IPO7, FCHO2, ESCO1, GSAP,
VPS13B, NIN, TRANK1, ARB2A, HNRNPCL1, VPS13C, KLF3, MORF4L1, ACAP2, PTPN11, ADD3, ZNF24, PTPRE, DGKZ, STAT1, PRRC2C, AGPS, SLC44A1, MORC3, SMAP2, SP3, SF3B2, TNFSF8, VPS26A, ARID4B,
CEACAM6, SRRM2, TMF1, SH3GLB1, AKAP9, PHIP, MAP3K2, MEF2A, RANBP2, ACTR3, ACO1, VPS4A, TLN1, GMPS, LPL, CAST, ARID5B, NUP98, XRN1, RPS6, ETS1, CRLF3, TFEC, DR1, PTPRJ,
H1-4, CEBPZ, KPNA4, SIKE1, SELENOP, BZW1, CNOT1, GNAI3, NUMA1, SYK, SKP1, DAPK1, RAP1B, OS9, EXOSC10, ARHGEF6, MT-ND6, FKBP15, CUX1, SEPTIN6, GIMAP8, VCPIP1, ITGAL, WASF2, PDS5A,
BTBD7, NCOA4, SRSF10, G3BP2, ARID4A, KIAA0232, KIF2A, CX3CR1, CDC42, VAMP5, BBX, NMI, MT-ATP8, ZMIZ1, SAFB2, PLXNC1, LCP2, ATRX, ADGRE5, IRAG2, UBC, SEPTIN2, IFIH1, SMARCC2, BAZ1A,
ZNF644, KLF6, HK1, ILRUN, ZC3H7A, WAS, RB1CC1, PHF3, KAT6A, PPP4R2, MBP, DHX9, TNFRSF1B, ERBIN, NIPBL, IFNAR1, ZMYND8, CASP5, PIAS1, TET2, RSRC2, FUBP1, ARHGAP17, EML4, SLU7,
CAND1, PARP9, CHD8, INPP5B, BPI, LSM14A, CLINT1, EIF5, MFAP1, ZC3HAV1, AOAH, CAPRIN1, MAP3K8, MBNL1, SERBP1, WASHC4, EEA1, MTREX, ZFC3H1, CCDC82, UBE2Z, SNX6, ATF7IP, MAN1A1, WLS,
PDCD6IP, TAB2, TRAF3, GPCPD1, USP6, GOLGA4, CEACAM7, CREBL2, ROCK2, SELL, SCAMP1, RNF10, EXOC5, SRPK1, CHD4, PKN2, ZNF292, SOS1, PAPOLA, ADD1, NSF, SHPRH, TAOK1, CALCOCO2, TRPM7,
IPMK, KMT2A, AIF1, EMILIN2, NRP1, SLA, FNIP1, ETF1, ECHDC1, TPM3, DOCK8, CCAR1, CD99, MYD88, PAK1, NAIP, SENP6, CCDC69, FAM13B, ZEB2, PGM2, KCTD20, ELOA, FER, CYTIP,
STXBP3, CANX, KMT5B, PSG4, ANKRD12, FXYD6, FNBP4, CCT6A, CKB, SETD2, BIN2, SMCHD1, USP24, RIF1, SWAP70, MT-CO1, PRPF40A, ST8SIA4, PICALM, RBM25, LCOR, CCPG1, RRBP1, RNF8, VIRMA,
TEP1, FAR1, USP1, PARG, IFI27L1, NCOA3, SLTM, USP34, PCMTD1, DOCK11, AHR, RBBP6, NUMB, PARP4, DTX3L, SYNE2, HP1BP3, CFLAR, BIRC6, TNRC6B, TMOD3, MT-ND2, ATRN, LRPPRC, IL2RG,
IFIT3, ZNF106, FDFT1, YWHAZ, ATF6, IPCEF1, EIF4G2, TMEM87B, NSD1, SUPT6H, USP4, CEACAM1, H2AC4, MEF2C, ATP6V0A1, PIK3AP1, CALCRL, AQR, IFI44, NHSL2, PPP1R12A, CEP170, OSTM1, NOTCH2, PPP1R9B,
RAP1GDS1, NCOR2, PCF11, IER3, SHTN1, TBC1D8, VAV3, PLEC, RIOK3, DOCK10, OSBPL3, PRDM2, CCS, PAFAH1B1, IFIT1B, MIA3, AFTPH, SKAP2, PSG6, BACH1, RALGPS2, SHOC2, ELMO1, NUB1, PRR14L,
UBTF, SETD3, MS4A7, DNAJC13, BPTF, SUPT16H, ITSN1, FXYD6P3, OPA1, EIF3CL, CEACAM5, API5, SDCBP, SRSF3, ATP2B4, HSPA13, TNIP1, JAK1, PTGR1, NBN, KIN, SBDS, IKZF1, TUT7, IRF1,
NRIP1, SET, LAPTM5, TRIP11, NPM1, STRN3, SMARCA5, CD55, WSB1, FGFR1OP2, PLD4, STAG2, EPB41, CYTH1, PIBF1, PBXIP1, ATP7A, ANKRD44, REL, TMED5, HELZ, CAPZB, PSG1, ITGAM, GSPT1,
RASSF2, ANKLE2, OSBPL2, TRIM24, NGLY1, GPBP1, APC, HIPK3, FYN, LRRFIP1, RICTOR, MT-ND4, PARP14, FCGR3A, PDIA3, ATP5F1A, CLTC, MX2, PNISR, PACSIN2, ARHGAP21, HMGCS1, TRIP12, THRAP3, AHCTF1,
DAAM1, HERC2, ZNF638, PJA2, PAPSS2, ARF4

Study: PMC9983187
